Organism: Macaca mulatta
Source: Gene Ontology annotations
Aspect: biological process
Evidence codes: IBA biological aspect of ancestor; IEA electronic annotation

Genes annotated directly (6):
- ATAD5 (ATPase family AAA domain containing 5): involved in, IEA
- DBF4 (DBF4 zinc finger): involved in, IBA
- SIX3 (SIX homeobox 3): involved in, IEA
- CDK5 (cyclin dependent kinase 5): involved in, IBA
- DBF4B (DBF4 zinc finger B): involved in, IBA
- XPC (XPC complex subunit, DNA damage recognition and repair factor): involved in, IEA

Further genes annotated to more specific terms (279):
A0A1D5QZV0, A0A5F8A153, ABRAXAS1, ACVR1, ADAM17, ADAMTS1, AIF1, AMBRA1, ANAPC11, ANAPC15, ANAPC4, ANAPC5, ANAPC7, ANKRD17, APBB2, APC, APPL1, APPL2, ATF2, ATF5, ATM, ATP2B4, ATR, ATRIP, AVEN,
BABAM1, BABAM2, BLM, BRCA1, BRCC3, BRD7, BRSK1, BUB1, BUB1B, BUB3, CCAR2, CCNB1, CCND1, CCND2, CCND3, CCNE1, CCNE2, CCNH, CCNQ, CDC14A, CDC14B, CDC14C, CDC16, CDC20, CDC23,
CDC25A, CDC25B, CDC25C, CDC5L, CDC6, CDC7, CDC73, CDK1, CDK10, CDK2AP2, CDK4, CDK5RAP2, CDK5RAP3, CDK7, CDKN1A, CDKN1B, CDKN1C, CDKN2C, CDKN2D, CDT1, CENPE, CENPF, CHEK2, CHFR, CHMP4C,
CLOCK, CLSPN, CPAP, CPSF3, CRLF3, CRY1, CUL3, DACT1, DCUN1D3, DDB1, DDX3X, DLG1, DONSON, DOT1L, DTL, DTX3L, DYNC1LI1, DYRK3, E2F1, E2F7, EIF2AK4, EIF4G1, EME1, EME2, ERCC2,
ERCC3, ERCC6, ETAA1, EZH2, F7EBI3, FBXO31, FBXO5, FEM1B, FGF10, FHL1, FOXN3, FZR1, GEN1, GLI1, GPNMB, GPR132, GTPBP4, H2AX, HASPIN, HECW2, HEXIM2, HINFP, HORMAD1, HORMAD2, HUS1,
IER3, IK, INHBA, INIP, INO80, INTS3, INTS7, KANK2, KIF14, KLF4, KLHL18, KMT2E, KNTC1, LAMTOR1, LCMT1, LOC709988, LOC716070, LSM10, LSM11, LYN, MACROH2A1, MAD1L1, MAD2L1, MAD2L1BP, MAP3K20,
MAPK15, MARK3, MBLAC1, MBTPS1, MDC1, MIIP, MN1, MNAT1, MOS, MRE11, MRNIP, MTBP, MUS81, NABP1, NABP2, NAE1, NBN, NDC80, NEK1, NEK6, NOP53, NPM1, NSMCE2, PAF1, PAGR1,
PARP9, PAXIP1, PDIK1L, PKMYT1, PKP3, PLCB1, PLK1, PLK3, PLK5, PPP1R10, PPP2R5D, PRAP1, PRKDC, PRP4K, PRPF19, PSME1, PSME3, PTPN6, RAB11A, RAD1, RAD17, RAD21, RAD51B, RAD51C, RAD9A,
RAD9B, RB1, RBL1, RBL2, RCC2, RDX, RFWD3, RGCC, RHNO1, RINT1, RIOK2, RPA2, RPP21, RPS27L, RPTOR, RRM1, RRM2, RRM2B, SASS6, SDE2, SETMAR, SKA1, SKA3, SLC25A16, SNTB2,
SOX7, SPDL1, STIL, STK35, STK38, STOX1, STT3A, STXBP4, SUSD2, TAOK1, TAOK2, TAOK3, TBX2, TCIM, TEX14, TFAP4, TFDP1, TFDP3, TICRR, TIGAR, TIMELESS, TIPIN, TM4SF5, TOPBP1, TP53,
TP53BP1, TPR, TRIP13, TSNAX, TTI1, TTK, UBD, UBE2C, UFL1, UIMC1, USP28, USP44, USP50, VPS4A, VPS4B, WAC, WDR76, WEE1, XRCC3, ZFP36L1, ZFP36L2, ZFYVE19, ZNF16, ZNF207, ZNF655,
ZNF830, ZW10, ZWILCH, ZWINT

GO term: regulation of cell cycle phase transition
Any process that modulates the frequency, rate or extent of cell cycle phase transition.
Identifier: GO:1901987
Synonyms: cell cycle control; regulation of cell cycle transition
Parent terms: is a regulation of cell cycle process
Regulates: regulates cell cycle phase transition
Child terms with annotated genes: regulation of cell cycle checkpoint (30); negative regulation of cell cycle phase transition (157); positive regulation of cell cycle phase transition (75); regulation of mitotic cell cycle phase transition (211); regulation of meiotic cell cycle phase transition (11); regulation of metaphase/anaphase transition of cell cycle (58); regulation of cell cycle G2/M phase transition (87); regulation of cell cycle G1/S phase transition (90)
